Organism: Mus musculus
Source: Enrichr library Allen Brain Atlas
Set type: genes expressed above or below the brain average in a brain structure
Resource: http://www.brain-map.org/

Up-regulated or higher (301):
Ccne2, Kprp, Cd8b1, Trip4, Atoh1, Alox12, Myo1f, Esyt3, Slamf1, Lman1l, Ar, Anks6, P2ry14, Hemgn, C17ORF74, Tnrc6a, Mttp, Cinp, Egf, Ssr3, Ano1, Ccdc8, Ormdl1, Pak3, Alkbh3,
Mrgprx2, Crabp1, Avp, Il27ra, C12ORF56, Ca3, Fam53a, Gask1a, Rccd1, Scn7a, Hsd3b7, Rtl3, Cmtm4, Fbxl12, Noc2l, Txndc11, Disp3, Mtmr10, Sell, Akr1b10, Foxj3, Arl6, Creb3l3, Htr3b, Dhx34,
Me2, Vps11, Erp29, Ccdc15, Slc5a2, Atg16l2, Mlc1, Ctns, Trdn, Prpsap2, Hoxd10, Aarsd1, F3, Chaf1a, Ddx39b, Arhgap36, Spint2, Nhlh1, Isyna1, Kcnk2, Recql5, Lgals2, Zfp64, Hoxa10, Crtc3,
Rhbdd2, Cyp1a1, Tmem190, Oxt, Dlx1, Vil1, Mospd3, Gtf2h1, Rax, Fcer1g, Cpsf4, Entpd1, Fezf1, Morn1, Kcnv2, Insl5, Ssbp4, Tmem89, Slc26a8, Plin5, Foxd4, Meig1, Lin28b, C11ORF85, Eno4,
Ttc24, Stat5b, Prss50, Dync2h1, Cnot6l, Eif4a3, Rreb1, Six1, LOC101929327, Dhcr7, Brd1, Rgs3, Colec11, Ghrh, Pomc, Smtn, Kcna5, Oprl1, Fbxo10, Gpr85, Drc10, Tmed4, Zbtb5, Ctss, Gcnt1,
Rasgrf2, Sebox, Ripk3, Ulk3, Cybb, Pgr, Alox12b, C16ORF52, Ngb, Spaca4, Nipal4, Lrrc10, Islr, Cfd, Tex28, Hook3, Slc2a4, Sgpp1, Vav1, Arr3, Golga5, Ccdc138, Galr1, Rin2, Pcdhgc3,
Clrn3, Crx, Agrp, Tbc1d10c, Itih3, Ccn4, Gabrq, C19ORF47, Gal, Npy1r, Ets2, Stmn3, Zscan10, Rnf139, Accs, Mc3r, Rnf138, Alpk3, Sfxn1, Ecel1, Tfcp2, Hand1, Amigo2, Magel2, Rabl2,
Ppy, Arg1, Hes7, Atxn2l, Rpl3l, Tars1, Fbxo17, Mpzl2, Coq8b, Sdc2, Mesd, Mlana, Tmprss11d, Peg10, Hdac7, Mpo, Nr5a1, Nipsnap3a, Rab27a, N4bp2l1, Itga10, Kif17, Adcyap1, Arl10, Prg3,
Asb4, Vps13c, Cabp4, Thsd1, Abcc9, Nlrp5, Tmc4, Adam30, Ube2q2, Brd8, C8ORF37, Gdpd2, Pcyox1, Pdik1l, KIAA0895, Cdhr2, C2ORF47, Pacrgl, Xpc, Spryd4, Taf9b, Top3a, Rrh, Pcsk1n, Exoc3l2,
Mrps5, Clcc1, Adgrl2, Sigirr, Mknk1, Rnps1, Nlrx1, Mtx2, Ears2, Uck2, Adgrg1, Kiss1r, Marco, Ddx55, Txndc5, Prkg2, Ssr1, Galnt1, Batf3, Meox2, Prpf3, B4galt4, Retn, Slpi, Vkorc1,
Tmem161b, Smtnl2, Tmem176a, Spmap2, Slc22a13, Pkd1l1, Pmch, Vps37c, Dnajc16, Scamp4, Cbx5, Lars2, Glod5, Mki67, Derl3, Cdh4, Nit2, Washc4, Gpr35, Isl1, Vat1, Crybg2, Poldip3, Nags, Doc2b,
Lin9, Nsun2, Slc6a6, NAT6, Pkp3, Setdb2, Efna5, Prpsap1, Trim28, Vma22, Pctp, Itgb5, Axl, Gpx3, Ms4a8a, Nenf, Myl12b, Pigl, Gtf2h2, Tslp, Ppcdc, Cyp26a1, Adcy6, Cul7, Arhgdia,
Gpr149

Down-regulated or lower (300):
Stam, Eif1ax, Ints5, Fam131b, Trim14, Hnrnpl, Mesp1, Ubxn8, Gnal, Galnt6, Klhl38, Atg12, Mtg1, Inpp5e, Mrpl54, Panx2, Cenpl, Fndc5, Nmnat2, Nrip3, Sfxn4, Jpt2, Kcnk1, CDK11A, Ier5l,
Pofut4, Scn3a, Igf1r, Prr11, Fmr1, Upk1a, Ppp3r2, LOC100132146, Il13, Qrsl1, Zfp526, Mtnr1b, Ccdc13, C15ORF61, Cep152, Bltp1, Kpna2, Nfic, Aars1, Sdhd, Trim37, Prpf40b, Ss18l2, Psmc1, Bckdhb,
Ccdc39, Gjd3, Tulp1, Naa50, Iffo1, Tlk2, Ptpre, Khdc4, Lin7a, Pip4k2c, Tbl1xr1, Map3k13, Mme, Actr6, Efr3a, Tlk1, Tyro3, C18ORF54, Apol8, Sh3pxd2a, Lipa, Fbxl15, Hapln2, Chm, Rusc2,
Nup188, Ccdc91, Ubac1, Sfmbt2, Togaram1, Fn3k, Ehd3, Pdcd6, Tmtc2, Atp6v1e2, Sfmbt1, Scn8a, Pygo1, Lgi2, Star, Sacm1l, Meis2, Inpp5j, Ndrg4, Cfap57, Rpgrip1, Tecpr2, Mphosph9, Asb10, Acbd5,
Pcdha6, Fbxw7, Zkscan3, Tnks, Sncb, Tecrl, Akr1e1, Smchd1, Ppp1cb, Slc45a1, Pigo, Rab11fip5, KIAA1522, Kcna1, Scn4b, Fads6, Pcdhb6, Tmem98, CYP2C18, Trak1, Napg, Asxl1, Mthfs, Lrig2, Fiz1,
Nln, Slc75a1, Ranbp1, Adamts4, Ncoa1, Park7, Rps19bp1, St13, Ppat, Coq9, Pabir2, Stxbp4, Ppp1r1b, Kcnc3, Ppp5c, Ugcg, Snx17, Rhobtb1, C4ORF36, Gpr158, Ccdc43, Pds5a, Cel, Pitrm1, Ybx2,
Nxph1, Mgst3, Pros1, Cldn16, Il17a, Ppp1r2, Tdp2, G2e3, Kcns2, Psme4, pc, Cog4, Dcaf6, Ltb, Rpf1, Asah2, Prrt3, Tmed5, Cdh17, Art3, Anks1, Aifm1, Rasgef1c, Fgf21, Eif2a,
Pcdha12, Fam8a1, Rapgef5, Zfp804a, Vgll3, Bud13, Mecr, Asb13, Rhot1, Timm10, Zfp608, Tsen15, Errfi1, Ogfrl1, Lsm14b, Lzts2, UQCRHL, Abca5, Ipo8, Timm23, Stk39, Ano7, Pygo2, Plch1, Hnrnpk,
Kcnk6, Atp13a1, Ercc1, Tff1, Rgs7bp, Mblac2, Taf1b, Sgca, Ppp2r2d, Slc6a8, Gtpbp3, Tank, C11ORF87, Tmc2, Rassf5, Gp2, Arhgef3, Acox3, Egln3, Atp5mg, Mbd3, Pde3a, Heg1, Tchhl1, Pals2,
Diaph3, Pde12, Heatr3, Mindy3, Slc25a13, Jmjd6, Oxr1, Trp53inp2, Ddx25, Jmjd4, Bap1, Cacng7, Tpr, Vps36, Nkiras1, LOC101928220, Ngrn, St3gal6, Sgcd, Dexi, ZNF397, Mrps18a, Znhit1, Sord, Chst9,
Spa17, Ywhag, Chlsn, KIAA0586, Trmt2b, Mllt10, Pgp, Kdm3b, Hoxb5, Tlcd2, Trim16, Elavl2, Sphkap, Polr1e, Cd207, Klf13, Tpcn1, Sclt1, Shroom2, Zbtb17, Ccdc60, Rcbtb1, C1ORF111, Unc79, Ncapd3,
Cdk16, Tmem25, Dstyk, Cpeb3, Trappc3, Tmem63b, Fgf5, Mrs2, Sgk2, Gucy1a2, Afap1, Nhlrc1, Spsb3, Krt12, Krt222, Tbc1d5, Trim23, Pigm, Gspt1, Fabp2, Slc35a4, Ube2g1, Coro6, Pax5, Il23r

Gene set: Ventromedial hypothalamic nucleus, ventrolateral part
